microcephalic osteodysplastic primordial dwarfism type I
Homo sapiens, GenCC gene-disease validity submissions

Identifier: MONDO:0008871

Genes (1):
- RNU4ATAC (RNA, U4atac small nuclear): moderate (autosomal recessive, Ambry Genetics); strong (autosomal recessive, Labcorp Genetics (formerly Invitae)) PMID:21474760 PMID:23794361; definitive (autosomal recessive, G2P) PMID:17666473 PMID:21474760
